# glycogen metabolic process

Organism: Rattus norvegicus
Source: Gene Ontology annotations
Aspect: biological process
Evidence codes: IBA biological aspect of ancestor; IDA direct assay; IEA electronic annotation; ISO sequence orthology; ISS sequence or structural similarity; NAS non-traceable author statement; TAS traceable author statement

The chemical reactions and pathways involving glycogen, a polydisperse, highly branched glucan composed of chains of D-glucose residues in alpha-(1->4) glycosidic linkage, joined together by alpha-(1->6) glycosidic linkages.

Genes annotated directly (13):
- Ppp1r3c (protein phosphatase 1, regulatory subunit 3C): acts upstream of or within, ISO | involved in, ISS
- Gys1 (glycogen synthase 1): involved in, IDA PMID:10572943; IDA PMID:6244274
- Pygb (glycogen phosphorylase B): involved in, IDA PMID:1554349
- Phkg1 (phosphorylase kinase catalytic subunit gamma 1): involved in, IDA PMID:3953807; IDA PMID:6281247; TAS PMID:8419323; IEA; 1 more
- Prkag2 (protein kinase AMP-activated non-catalytic subunit gamma 2): involved in, IEA; ISO
- Gys2 (glycogen synthase 2): involved in, IDA PMID:1733780; IDA PMID:6096366
- Pygl (glycogen phosphorylase L): acts upstream of or within, ISO | involved in, IDA PMID:1554349; IDA PMID:16125296; IDA PMID:1733780; IDA PMID:2803260; 3 more
- Pygm (glycogen phosphorylase, muscle associated): involved in, IDA PMID:10572943; IDA PMID:6244274; IDA PMID:8550381
- Gsk3b (glycogen synthase kinase 3 beta): involved in, ISO
- Slc37a4 (solute carrier family 37 member 4): involved in, NAS PMID:9822626
- Ugp2 (UDP-glucose pyrophosphorylase 2): involved in, IBA
- Epm2a (EPM2A glucan phosphatase, laforin): acts upstream of or within, ISO | involved in, ISS; IEA; ISO
- Phkg2 (phosphorylase kinase catalytic subunit gamma 2): involved in, IDA PMID:1370475; IDA PMID:6281247; IEA; IBA

Genes annotated directly: acts upstream of or within, ISO (14):
- Pcdh12 (protocadherin 12)
- Gnmt (glycine N-methyltransferase)
- Akt1 (AKT serine/threonine kinase 1)
- Nhlrc1 (NHL repeat containing E3 ubiquitin protein ligase 1)
- Stk40 (serine/threonine kinase 40)
- Il6st (interleukin 6 cytokine family signal transducer)
- Tcf7l2 (transcription factor 7 like 2)
- Gaa (alpha glucosidase)
- Agl (amylo-alpha-1,6-glucosidase and 4-alpha-glucanotransferase)
- Comt (catechol-O-methyltransferase)
- Blvra (biliverdin reductase A)
- G6pc1 (glucose-6-phosphatase catalytic subunit 1)
- Pgf (placental growth factor)
- Lepr (leptin receptor)

Genes annotated directly: involved in, IEA (4):
- AABR07037995.1
- Phka1 (phosphorylase kinase regulatory subunit alpha 1)
- Phka2 (phosphorylase kinase regulatory subunit alpha 2)
- Phkb (phosphorylase kinase regulatory subunit beta)

Further genes annotated to more specific terms (21):
Gabarapl1 Gck Atg2a Per2 Atg3 Pfkm Wipi1 Atg2b Acadm Wdr45 Adrb1 Nr1d1 Stbd1 Pgm2 Pgm1 Gyg1 Ptges3 Atg12 Gbe1 Rb1cc1 Wipi2

Identifier: GO:0005977
Synonyms: glycogen metabolism
Parent terms: is a energy reserve metabolic process; is a glucan metabolic process
Child terms with annotated genes: glycogen biosynthetic process (16); glycogen catabolic process (24)
